Organism: Danio rerio
Source: FishEnrichr library GO Biological Process 2018
Set type: genes annotated to a Gene Ontology biological process

Genes (10):
vti1a, vps13d, ap3d1, vps13a, vps13c, m6pr, gosr2, vti1b, pik3r4, vps41

Gene set: protein targeting to vacuole (GO:0006623)
